Organism: Bos taurus
Source: Gene Ontology annotations
Aspect: biological process
Evidence codes: IBA biological aspect of ancestor; IEA electronic annotation; ISS sequence or structural similarity; NAS non-traceable author statement

Genes annotated directly (9):
- ACE (angiotensin I converting enzyme): involved in, ISS; IEA
- AGTR1 (angiotensin II receptor type 1): involved in, IBA
- AGTRAP (angiotensin II receptor associated protein): involved in, IBA
- EDN1 (endothelin 1): involved in, NAS PMID:3056409
- NPPA (natriuretic peptide A): involved in, ISS; IEA
- NPR3 (natriuretic peptide receptor 3): involved in, ISS
- SOD1 (superoxide dismutase 1): involved in, ISS
- UTS2 (urotensin 2): involved in, IEA; IBA
- UTS2B (urotensin 2B): involved in, IEA; IBA

Genes annotated directly: involved in, IEA (23):
GNA12, GNA13, EMILIN1, P2RX4, EDNRA, DLL1, CORIN, AVPR1B, WNK4, AVPR1A, GCH1, GNA11, KCNQ1, UTS2R, EDNRB, DRD5, NPR1, AGTR2, ACVRL1, ADRA1A, REN, LRP5, WNK1

Further genes annotated to more specific terms (36):
AVP, ADIPOQ, PRCP, TAC3, ID2, SCPEP1, APLN, GPR37L1, NPPB, NOS3, SPX, MME, SERPINF2, NPFF, BMPR2, PREP, QRFP, NOS2, ADRB3, ENPEP, EDN2, ADRB1, SLC2A5, TBXA2R, ADRB2,
AGT, ADM, DDAH1, ACE2, ACE3, CARTPT, F2R, ANPEP, F2RL1, KCNK3, OR51E2

GO term: regulation of blood pressure
Any process that modulates the force with which blood travels through the circulatory system. The process is controlled by a balance of processes that increase pressure and decrease pressure.
Identifier: GO:0008217
Synonyms: blood pressure regulation
Parent terms: is a regulation of biological quality; part of blood circulation
Child terms with annotated genes: regulation of systemic arterial blood pressure (32); regulation of lung blood pressure (1); negative regulation of blood pressure (12); positive regulation of blood pressure (13)
